PMC10669822__F6
Homo sapiens, Harmonizome dataset PFOCR Pathway Figure Associations 2024

“PPAR signaling pathway” was an upregulated KEGG pathway for the transcriptomics profiling of HMEC-1 treated with MPE (0 (Pathway Figure Optical Character Recognition, )

Study: PMC10669822
Link: https://pfocr.wikipathways.org/figures/PMC10669822__F6.html
Set type: pathway
Association: protein-pathway associations extracted from figures in published literature
Measurement: association by literature curation

Genes (9):
AQP7, CYP1A1, ILK, LPL, MMP1, OLR1, PLTP, UBC, UCP1
